skin development
Homo sapiens, Harmonizome dataset GO Biological Process Annotations 2015

The process whose specific outcome is the progression of the skin over time, from its formation to the mature structure. The skin is the external membranous integument of an animal. In vertebrates the skin generally consists of two layers, an outer nonsensitive and nonvascular epidermis (cuticle or skarfskin) composed of cells which are constantly growing and multiplying in the deeper, and being thrown off in the superficial layers, as well as an inner vascular dermis (cutis, corium or true skin) composed mostly of connective tissue. (Gene Ontology, GO_0043588)

Link: http://amigo.geneontology.org/amigo/term/GO:0043588
Set type: biological process

Genes (35):
ABCB6 ADAMTS2 ARRDC3 ASCL4 ASPRV1 ATP7A ATP8A2 COL3A1 COL5A1 COL5A2 COL5A3 DACT2 DHCR24 FRAS1 GJB3 ITGA3 ITGA6 ITGB4 JUP KRT9 LTB OVOL1 PDGFA PKD1 PTCH2
RYR1 SLC27A4 SLITRK5 SUFU TCF15 TCF7L1 TCF7L2 TFAP2B WDR48 WNT10A
